# Amex_406, allen brain

Organism: Homo sapiens
Source: Human Reference Atlas ASCT+B tables
Organ: allen brain
References: Siletti, Kimberly et al. 2022. "Transcriptomic diversity of cell types across the adult human brain." bioRxiv. https://doi.org/10.1101/2022.10.12.511898; https://doi.org/10.1101/2022.10.12.511898

Gene markers (3):
IRAG2, RXFP2, CARTPT

Located in: gray matter of forebrain
